GO term: convergent extension
Species: Danio rerio
Database: Gene Ontology annotations
Description: The morphogenetic process in which an epithelium narrows along one axis and lengthens in a perpendicular axis.
Identifier: GO:0060026
Parent terms: is a morphogenesis of an epithelium
Child terms with annotated genes: convergent extension involved in gastrulation (73); convergent extension involved in axis elongation (23); convergent extension involved in organogenesis (8)
Aspect: biological process
Evidence codes: IBA biological aspect of ancestor; IDA direct assay; IGI genetic interaction; IMP mutant phenotype; IPI physical interaction

Genes annotated directly (37):
- ephb2a (eph receptor B2a): acts upstream of or within, IGI with ZFIN:ZDB-MRPHLNO-070702-1, ZFIN:ZDB-MRPHLNO-070713-1 PMID:17412835
- ofd1 (OFD1 centriole and centriolar satellite protein): acts upstream of or within, IMP PMID:24691443
- rap1b (RAP1B, member of RAS oncogene family): acts upstream of or within, IMP PMID:17336901; IGI with ZFIN:ZDB-CRISPR-151208-1, ZFIN:ZDB-CRISPR-151208-2 PMID:26280580; IGI with ZFIN:ZDB-MRPHLNO-070519-1, ZFIN:ZDB-MRPHLNO-070519-2 PMID:26280580; IGI with ZFIN:ZDB-MRPHLNO-070519-1, ZFIN:ZDB-MRPHLNO-070519-2, ZFIN:ZDB-MRPHLNO-151208-3 PMID:26280580
- ryk (receptor like tyrosine kinase): acts upstream of or within, IGI with ZFIN:ZDB-MRPHLNO-041217-10, ZFIN:ZDB-MRPHLNO-120905-2 PMID:22773843
- wnt5b (wingless-type MMTV integration site family, member 5b): acts upstream of or within, IGI with ZFIN:ZDB-GENO-080222-3, ZFIN:ZDB-MRPHLNO-060126-1 PMID:17906624; IGI with ZFIN:ZDB-GENO-080222-3, ZFIN:ZDB-MRPHLNO-060208-1 PMID:17906624; IGI with ZFIN:ZDB-GENO-080222-3, ZFIN:ZDB-MRPHLNO-060208-2 PMID:17906624
- blf (bloody fingers): acts upstream of or within, IMP PMID:15890328
- bbs4 (Bardet-Biedl syndrome 4): acts upstream of or within, IGI with ZFIN:ZDB-GENO-080222-3, ZFIN:ZDB-MRPHLNO-060208-1 PMID:17906624; IGI with ZFIN:ZDB-GENO-080222-4, ZFIN:ZDB-MRPHLNO-060208-1 PMID:17906624; IMP PMID:17906624; IGI with ZFIN:ZDB-MRPHLNO-060208-1, ZFIN:ZDB-MRPHLNO-070605-8 PMID:20207966; 1 more
- smad4a (SMAD family member 4a): acts upstream of or within, IGI with smad4a PMID:28468752; IMP PMID:28468752
- nup62l (nucleoporin 62 like): acts upstream of or within, IMP PMID:25605329
- ttc8 (tetratricopeptide repeat domain 8): acts upstream of or within, IGI with ZFIN:ZDB-MRPHLNO-060301-2, ZFIN:ZDB-MRPHLNO-070605-8 PMID:20207966; IGI with ZFIN:ZDB-GENO-070305-2, ZFIN:ZDB-MRPHLNO-080918-2 PMID:20643117; IMP PMID:20643117
- amotl2a (angiomotin like 2a): acts upstream of or within, IMP PMID:17293535
- ephb4a (eph receptor B4a): acts upstream of or within, IGI with ZFIN:ZDB-MRPHLNO-070702-1, ZFIN:ZDB-MRPHLNO-070713-1 PMID:17412835
- s1pr2 (sphingosine-1-phosphate receptor 2): acts upstream of or within, IMP PMID:23318642
- def6a (DEF6 guanine nucleotide exchange factor a): acts upstream of or within, IGI with swap70b, ZFIN:ZDB-MRPHLNO-111207-2 PMID:24177263; IGI with ZFIN:ZDB-MRPHLNO-111207-2, ZFIN:ZDB-MRPHLNO-140306-3 PMID:24177263; IMP PMID:24177263
- ctnnb1 (catenin beta 1): acts upstream of or within, IGI with ZFIN:ZDB-MRPHLNO-060414-1, ZFIN:ZDB-MRPHLNO-120125-5 PMID:22057270
- kmt2d (lysine methyltransferase 2D): acts upstream of or within, IGI with ZFIN:ZDB-MRPHLNO-070519-1, ZFIN:ZDB-MRPHLNO-070519-2, ZFIN:ZDB-MRPHLNO-151208-3 PMID:26280580; IMP PMID:26280580
- mcamb (melanoma cell adhesion molecule b): acts upstream of or within, IMP PMID:24335906
- pigp (phosphatidylinositol glycan anchor biosynthesis, class P): acts upstream of or within, IMP PMID:19465602
- wnt11f2 (wnt 11, family member 2): acts upstream of or within, IGI with ZFIN:ZDB-GENO-080222-4, ZFIN:ZDB-MRPHLNO-060126-1 PMID:17906624; IGI with ZFIN:ZDB-GENO-080222-4, ZFIN:ZDB-MRPHLNO-060208-1 PMID:17906624; IGI with ZFIN:ZDB-GENO-080222-4, ZFIN:ZDB-MRPHLNO-060208-2 PMID:17906624; IGI with ZFIN:ZDB-MRPHLNO-041217-10, ZFIN:ZDB-MRPHLNO-120905-2 PMID:22773843
- lzts2a (leucine zipper, putative tumor suppressor 2a): acts upstream of or within, IDA PMID:22057270; IGI with ZFIN:ZDB-MRPHLNO-060414-1, ZFIN:ZDB-MRPHLNO-120125-5 PMID:22057270; IGI with ZFIN:ZDB-MRPHLNO-060414-4, ZFIN:ZDB-MRPHLNO-120125-5 PMID:22057270; IMP PMID:22057270
- vangl2 (VANGL planar cell polarity protein 2): acts upstream of or within, IDA PMID:12105418; IMP PMID:12105418; IMP PMID:18195109; IMP PMID:20043994; 3 more | involved in, IPI with gpc4 PMID:17239849
- pcare1 (photoreceptor cilium actin regulator 1): acts upstream of or within, IGI with ZFIN:ZDB-MRPHLNO-101104-3, ZFIN:ZDB-MRPHLNO-151207-5 PMID:27029556; IMP PMID:27029556
- lbx1b (ladybird homeobox 1b): acts upstream of or within, IGI with wnt5b PMID:26820155; IMP PMID:26820155
- ptk7b (protein tyrosine kinase 7b): acts upstream of or within, IGI with ZFIN:ZDB-MRPHLNO-081029-4, ZFIN:ZDB-MRPHLNO-081029-5, ZFIN:ZDB-MRPHLNO-101124-1 PMID:20837484; IMP PMID:20837484
- bbs10 (Bardet-Biedl syndrome 10): acts upstream of or within, IMP PMID:25439097
- daam1b (dishevelled associated activator of morphogenesis 1b): acts upstream of or within, IDA PMID:17412835
- kdm6a (lysine demethylase 6A): acts upstream of or within, IMP PMID:26280580
- cops6 (COP9 signalosome subunit 6): acts upstream of or within, IMP PMID:21425078
- fibpb (FGF1 intracellular binding protein b): acts upstream of or within, IMP PMID:19164561
- ier2a (immediate early response 2a): acts upstream of or within, IMP PMID:19164561
- pak1 (p21 protein (Cdc42/Rac)-activated kinase 1): acts upstream of or within, IMP PMID:24556213
- rp1l1a (rp1 like 1a): acts upstream of or within, IGI with ZFIN:ZDB-MRPHLNO-101104-3, ZFIN:ZDB-MRPHLNO-151207-5 PMID:27029556; IMP PMID:27029556
- greb1 (growth regulating estrogen receptor binding 1): acts upstream of or within, IMP PMID:28606834
- nphp3 (nephronophthisis 3): acts upstream of or within, IMP PMID:20462968 | involved in, IBA
- mkks (MKKS centrosomal shuttling protein): acts upstream of or within, IGI with ZFIN:ZDB-GENO-080222-3, ZFIN:ZDB-MRPHLNO-060126-1 PMID:17906624; IGI with ZFIN:ZDB-GENO-080222-4, ZFIN:ZDB-MRPHLNO-060126-1 PMID:17906624; IMP PMID:17906624
- hipk2 (homeodomain interacting protein kinase 2): acts upstream of or within, IMP PMID:25159144
- swap70b (switching B cell complex subunit SWAP70b): acts upstream of or within, IGI with def6a, ZFIN:ZDB-MRPHLNO-140306-3 PMID:24177263; IGI with ZFIN:ZDB-MRPHLNO-111207-2, ZFIN:ZDB-MRPHLNO-140306-3 PMID:24177263

Further genes annotated to more specific terms (78):
acvr1l adgra3 akap12b ap2a1 bbs12 bcl2l16 cdh1 cdh13 cdh15 cdh2 cdh26.1 cdh26.2 cdh27 cdh28 cdh30 cdh31 chrd chrna1 dact2 desi2 diaph2 dnaaf1 dnaaf11 dsc2l dsg2.1
dvl3a fcho1 fcho2 fer fyna fynb gdf3 hdac1 invs klhl12 lats2 lpp map2k4b mapk9 mcc mcu mks1 mpzl1l nphp4 pdgfaa pdgfra pfn1 porcn ppp1cb ppp1cbl
prmt1 ptenb ptpra ptprea ptpreb rack1 rap1ab rock2a ror2 scrib setdb2 si:dkey-30c15.12 smad2 smad5 tab2 tbxta tdgf1 tdp2b tmem216 tmem237a tmem237b tmem67 tnika tpbg1b vegfaa
yes1 zbtb4 zeb2a
